Gene list: HCC202 BREAST
Species: Homo sapiens
Database: Enrichr library Cancer Cell Line Encyclopedia
Set type: genes highly expressed in a cancer cell line relative to other lines
Resource: https://portals.broadinstitute.org/ccle/home

Genes (300):
LINC01547, PPFIA3, FAM9C, LOC100505920, LOC100506557, YIPF1, PDK2, TMEM203, UBA1, FAM222B, MYRFL, MAB21L4, MRPL27, ANKRD40, XPNPEP3, MIEN1, HEATR4, CACNB3, CREB3L4, OTOR, TTC9, CHRM1, ABHD15, LOC100506418, LOC100507077,
CIAO1, SPTSSB, SIPA1L3, RGL2, SLURP1, ZNF444, RNF148, TSR2, ZNF687, SCGB3A1, LRRC31, LOC100652972, C1orf56, CDC42BPG, PIP4K2B, CYP4Z2P, ZNF577, SUSD2, FLJ45983, PLEKHA8, MUC15, MESP2, SMIM5, PRLR, GPC5,
LRFN2, ZNF865, TPRN, LOC100652860, CALML5, NAT9, LOC100128292, STARD3, PYDC1, KMO, FAM120C, HOXB13, H2BC8, B3GALT4, LOC100505666, EFNA3, SMC1B, ZBTB45, SYT7, ATAT1, UMODL1, CALCOCO2, ZNF837, KASH5, TFIP11,
LIN28A, ANKRD30A, EOLA2, SYT12, GUCD1, KDM5C, GTF3C1, TAOK2, SH2B1, H4C8, TMEM63C, CCDC57, DPF1, LMTK3, ENDOV, PLXNA3, ERAL1, AR, LGALS8-AS1, SLC25A17, CYP4F8, SNF8, CPAMD8, RUNDC3B, BPIFA4P,
SGSM3, ERBB2, OAZ3, ALDH3B2, WDR26, H2AC8, CXCL17, PIGS, LOC100131347, LOC100272228, ZNF497, PIP, TRAPPC14, AQP6, OSBPL5, ZNF875, CDYL2, RABEP2, LYNX1, CFAP119, HPX, SVOPL, POFUT2, AGT, VMA12,
DCXR, RIIAD1, LOC100128098, CRAT, TGFB3, LOC100506497, PGAP3, ZNF416, ANO3, INPP5J, PRRG2, EFHD1, SBK1, COMMD5, ZNF552, ZNF8, SMC1A, HS6ST3, SRARP, PHF12, ARHGEF26-AS1, GGT6, CA5B, LRRC75B, ZNF513,
ACTL10, TINCR, LOC100507516, KATNIP, FGD5, RHPN1-AS1, H3C8, SLC44A4, TRIL, DIO1, TRIM3, VPS37C, LOC401068, TMEM132A, FBXL18, LOC100506161, RNF40, MCMDC2, BRME1, CYP4B1, HOXC12, GGCT, IFT20, IL17RC, LOC100507025,
VPS37D, MESP1, ZNF688, FBXO24, LOC285577, RNF39, ABHD11, ELMOD3, RUSC1, LRRC46, GNMT, UNC119, TRAF4, VMO1, ZNF540, LOC401052, CISD3, P2RX2, TMEM185A, CATSPERB, SPDEF, TDRD5, DQX1, LOC254559, KRT2,
CFAP92, SPEF1, MAPK3, PLCH1, IQSEC2, CARD14, ZNF324B, TNFAIP1, MS4A7, ELF5, FAIM2, LIPF, ZSCAN31, ZBTB42, EPN3, MBTD1, ZNF527, HSD17B10, MUC6, RIBC1, SNAP47, ADPRHL1, SLC35B1, CLN3, DHRS13,
DRC12, ZNF3, SEC16A, LOC338651, SOCS7, ADCY2, SLC25A44, NVL, CD2BP2, TMPRSS2, TMEM86A, ZNF446, FLOT2, NYAP1, RNF208, CDK16, CTNND2, NSRP1, PXMP4, IGSF5, ZNF467, HID1, SLC6A16, CASKIN2, CDNF,
LOC100507603, LOC92659, BRINP3, MED1, SLC5A6, LITATS1, TSPYL2, KRABD3, VTCN1, TAOK1, PLA2G4C, POM121L9P, LOC100506358, XYLT2, AP1B1, CCDC40, EME1, PDGFB, UBE2Z, FOXR2, ZNF607, PNMT, TTYH1, SURF1, DNASE2B,
LOC100129722, PHF8, LRRC59, KCTD2, F7, TFAP2B, PCDHA6, PPP4C, LOC100507378, TRPV6, PLB1, DEGS1, CHMP2A, CCDC87, POLDIP2, TP53I13, ZNF34, EXOC7, C5orf58, ABCC11, ETNK2, ABHD1, GRB7, CCDC121, DYNLRB2
